Organism: Homo sapiens
Source: Harmonizome dataset PFOCR Pathway Figure Associations 2024
Set type: pathway
Association: protein-pathway associations extracted from figures in published literature
Measurement: association by literature curation

Genes (9):
SMAD5 SMAD3 HDAC1 PRDM16 SMAD1 SMAD2 UCP1 FABP4 KLF10

Gene list: PMC10308129__F4
Krüppel-like factor 10 (KLF10) as a critical signaling mediator: Versatile functions in physiological and pathophysiological processes (Pathway Figure Optical Character Recognition, )
Study: PMC10308129
Link: https://pfocr.wikipathways.org/figures/PMC10308129__F4.html
